microRNA set: RP11-319F12.2
Species: Homo sapiens
Database: miEAA, NPInter mature

microRNAs (4):
- hsa-miR-129-5p
- hsa-miR-135b-5p
- hsa-miR-3167
- hsa-miR-488-3p
